Transcription factor: GFI1B (growth factor independent 1B transcriptional repressor)
Species: Homo sapiens
Database: ChEA3 tissue library, breast
Content: genes co-expressed with the factor in samples of this tissue

Co-expressed genes (300):
MPIG6B, BEND2, ACRBP, ALOX12, LY6G6F, NFE2, TREML1, EFHC2, CMTM5, GRAP2, LIMS1, P2RY12, BIN2, GATA1, DAPP1, RP11-1180F24.1, CLEC1B, CXCR2P1, P2RX1, RGS18, TM6SF1, TUBB1, SLFN14, MPP1, SELP,
SH3BGRL2, RP3-370M22.8, CFAP161, AL078584.1, TNFSF4, PTCRA, WHAMMP2, PPBPP2, GP1BA, PF4, TAL1, PPBP, ENKUR, RP11-578F21.9, GP6, PTP4A2P2, GLYATL1P1, SNCA, AC007906.1, CAVIN2, RRM2P3, NAT8B, HEMGN, ARMC3, PIP4P2,
RAB37, F13A1, TMEM140, XK, PTGS1, KIF28P, SMIM5, MEIS1, NT5C3A, MARCHF2, TRPC2, GUCY1B1, SPX, MORC1, MAP3K7CL, RGS6, RP11-142C4.5, PIP4K2A, LY6G6D, CCDC175, RGS10, TRIM40, MPL, ACCSL, ANKRD55,
SNAP23, DDX11L9, ZNF271P, LSMEM1, DDX11L2, RUFY1, FAM81B, HBQ1, AC006116.27, TRIM58, NT5M, FRMD3, MLH3, TLK1, GLYATL1P2, GNG11, CMTM2, HACD4, MTRNR2L7, DNM3, ASS1P1, CABP5, XXBAC-BPG32J3.20, BANK1, DDX11L10,
MFSD2B, SUCNR1, CCT6A2P, SCGB1C1, GP9, ANKDD1B, NPPA, PKHD1L1, NRGN, SCFD2, DAMA-236L13.19, ITGB3, LGALSL, LYPLAL1, GNAZ, OR2B6, TBXAS1, CPNE5, GP5, ICAM2, PLEKHA8P1, GGTA1P, MCEMP1, GCSAML, GNG8,
NCBP2L, ZMYND12, AC093616.4, ELOVL7, VN1R110P, GSTA6P, PXT1, CCT6A3P, SAXO6, SLC9A9, OR2B2, PADI4, CTD-3214H19.16, MMRN1, SCGB1C2, PF4V1, OST4, H2AC6, CGRRF1, LIPC, TRAPPC3L, AQP10, MED12L, KIF2A, EGF,
SMOX, CARD16, TRBV28, CNST, TLR5, NIPSNAP3B, RAB33A, MFAP3L, PDE6H, RP11-142C4.4, TSPAN33, H1-6, MAX, FAXDC2, PPP1R2P1, RP11-550F7.1, ZNF438, AGBL5, LY6G6E, CCL5, FERMT3, NEXN, FKBP1B, PSTPIP2, ZGLP1,
RSPH14, TBPL1, RP11-798K23.5, E2F6P4, PRR29, ERLN, LIMS3, CLEC12A, SMPD4P1, SKAP2, NCOA4, SPANXN4, PGBD4P1, PARVB, FO538757.2, CETP, VSIG2, TRBV5-4, PRUNE1, TRBV7-5, GMPR, MYCT1, BBOF1, HGD, RSU1,
GPR55, RP5-1055C14.6, MAPRE2, TP53TG3D, TTC33, CD226, BTK, PCYT1B, H3C10, WHAMMP3, NPL, STON2, THEM5, FAM30B, CRBN, C11orf21, STMP1, RP11-578C11.2, RNF212B, TSPAN2, ARHGAP6, SNRPN, PAIP2, ARHGAP18, AKAP19,
PLEK, NT5C3AP1, DMTN, CDH20, DRC7, PLA2G12A, LEPROT, ATL1, TZMP1, MFNG, BMP6, EFCAB13, ZNF542P, FTH1P11, RAB4A, DOK2, PGRMC1, ARL15, P2RY1, MTFR1L, HEXIM2, FCER1G, LPAR5, GAS2, DYNLT5,
LOC100421166, RPL37AP1, TMEM185A, VEPH1, FTH1P20, CTD-3092A11.3, FYB1, RPL23AP49, H2BC16P, MFSD1, SCLT1, RARRES2P4, B2M, TRIM10, ADGRE1, BET1, AC006116.22, RP11-632K20.2, PRIMPOL, PRKCQ, CTD-3092A11.1, CD244, RABGAP1L, HTR2A, TXNL4B,
XPNPEP1, DDX11L1, SSX2IP, IRAG2, MMD, GPSM3, ABCC4, CKLF-CMTM1, DCLRE1A, PRKCB, PCGF5, MNDA, SNN, CATSPER1, FAM30C, SH2D1B, PIP5K1B, SWI5, LAMP5, OR2W3, RIOK3, TMEM40, ABO, H3P16, GET1
